Gene list: GOBP_CELLULAR_RESPONSE_TO_HYDROGEN_PEROXIDE
Species: Homo sapiens
Database: MSigDB 2026.2.Hs, GO biological process
Description: cellular response to hydrogen peroxide
Exact source: GO:0070301

Members (60):
- TOP2B (DNA topoisomerase II beta)
- IL6 (interleukin 6)
- HSP90AA1 (heat shock protein 90 alpha family class A member 1)
- ERN1 (endoplasmic reticulum to nucleus signaling 1)
- NFE2L2 (NFE2 like bZIP transcription factor 2)
- ANKZF1 (ankyrin repeat and zinc finger peptidyl tRNA hydrolase 1)
- RELA (RELA proto-oncogene, NF-kB subunit)
- MIR103A1 (microRNA 103a-1)
- MAP1LC3A (microtubule associated protein 1 light chain 3 alpha)
- TRPA1 (transient receptor potential cation channel subfamily A member 1)
- FABP1 (fatty acid binding protein 1)
- PRKCD (protein kinase C delta)
- ABL1 (ABL proto-oncogene 1, non-receptor tyrosine kinase)
- BNIP3 (BCL2 interacting protein 3)
- MIR107 (microRNA 107)
- PLEKHA1 (pleckstrin homology domain containing A1)
- KLF4 (KLF transcription factor 4)
- NET1 (neuroepithelial cell transforming 1)
- ZNF580 (zinc finger protein 580)
- TXN (thioredoxin)
- MYB (MYB proto-oncogene, transcription factor)
- PDGFD (platelet derived growth factor D)
- RIPK3 (receptor interacting serine/threonine kinase 3)
- CYP1B1 (cytochrome P450 family 1 subfamily B member 1)
- TNFAIP3 (TNF alpha induced protein 3)
- NPPA (natriuretic peptide A)
- MAPK7 (mitogen-activated protein kinase 7)
- MDM2 (MDM2 proto-oncogene)
- ECT2 (epithelial cell transforming 2)
- AIFM1 (apoptosis inducing factor mitochondria associated 1)
- SIRT1 (sirtuin 1)
- PPIF (peptidylprolyl isomerase F)
- PPEF2 (protein phosphatase with EF-hand domain 2)
- MAP3K5 (mitogen-activated protein kinase kinase kinase 5)
- CDK1 (cyclin dependent kinase 1)
- HDAC6 (histone deacetylase 6)
- PARK7 (Parkinsonism associated deglycase)
- RHOB (ras homolog family member B)
- KLF2 (KLF transcription factor 2)
- EDN1 (endothelin 1)
- PRKAA1 (protein kinase AMP-activated catalytic subunit alpha 1)
- RPS3 (ribosomal protein S3)
- IL18BP (interleukin 18 binding protein)
- OSER1 (oxidative stress responsive serine rich 1)
- MAPK13 (mitogen-activated protein kinase 13)
- CFL1 (cofilin 1)
- CBX8 (chromobox 8)
- SIRPA (signal regulatory protein alpha)
- FXN (frataxin)
- RIPK1 (receptor interacting serine/threonine kinase 1)
- LCN2 (lipocalin 2)
- PCNA (proliferating cell nuclear antigen)
- CAT (catalase)
- BECN1 (beclin 1)
- SETX (senataxin)
- IL18RAP (interleukin 18 receptor accessory protein)
- FYN (FYN proto-oncogene, Src family tyrosine kinase)
- AQP1 (aquaporin 1 (Colton blood group))
- TRPM2 (transient receptor potential cation channel subfamily M member 2)
- PPP5C (protein phosphatase 5 catalytic subunit)
